Relations of Homo sapiens PFN2 in curated interaction databases, through Pathway Commons

PFN2 interacts with A1BG (BIND) [PMID 12677009]; AAR2 (BioGRID) [PMID 28515276]; ABL1 (BIND) [PMID 12677009]; ACE2 (BioGRID) [PMID 36057605]; ACTA2 (IntAct/BioGRID) [PMID 28514442, 33961781]; ACTB (IntAct/BioGRID/HPRD) [PMID 9463375, 10600384, 28514442, 33961781, 35271311, 35831314]; ACTBL2 (IntAct/BioGRID) [PMID 28514442, 33961781]; ACTC1 (BioGRID) [PMID 30890647]; ACTG1 (IntAct/BioGRID/HPRD) [PMID 16169070, 35271311]; ANTKMT (IntAct/BioGRID/HPRD) [PMID 16169070]; ARPC4 (IntAct/BioGRID) [PMID 27173435]; ASB12 (BioGRID) [PMID 24337577]; BAG5 (BioGRID) [PMID 32850835]; BIRC2 (BioGRID) [PMID 30352681]; BLVRB (IntAct/BioGRID) [PMID 28514442]; BTRC (BioGRID) [PMID 37689310]; CAPZA1 (BioGRID) [PMID 35831314]; CAPZB (BioGRID) [PMID 35831314]; CCNF (BioGRID) [PMID 33729478, 36114006]; CFAP263 (IntAct/BioGRID/HPRD) [PMID 16169070]; CFTR (IntAct) [PMID 36012204]; COLGALT1 (BioGRID) [PMID 35831314]; COP1 (BioGRID) [PMID 37689310]; CRK (BIND) [PMID 12677009]; CSNK1D (BioGRID) [PMID 33961781].
PFN2 interacts with CYFIP1 (BioGRID/HPRD) [PMID 9463375, 35831314]; DDX11 (IntAct/BioGRID/HPRD) [PMID 16169070]; DDX20 (BioGRID) [PMID 24981860]; DDX5 (BioGRID) [PMID 35831314]; DHX15 (BioGRID) [PMID 22939629]; DIAPH1 (IntAct/BioGRID) [PMID 28514442, 33961781]; DLD (IntAct/BioGRID) [PMID 29128334]; DLST (IntAct/BioGRID/HPRD) [PMID 16169070]; DNALI1 (IntAct/BioGRID) [PMID 27173435]; DNM1 (BioGRID/HPRD) [PMID 9463375, 35831314]; DSG4 (BioGRID) [PMID 33961781]; DTX3 (BioGRID) [PMID 33403043]; DUSP14 (BioGRID) [PMID 33961781]; EEF1A1 (IntAct/BioGRID/HPRD) [PMID 16169070]; EFTUD2 (BioGRID) [PMID 28515276]; EGLN3 (BioGRID) [PMID 26972000]; EIF3K (IntAct/BioGRID) [PMID 27173435]; ENAH (IntAct/BioGRID) [PMID 28514442, 33961781]; EPB41 (IntAct) [PMID 17353931]; ERCC6 (BioGRID) [PMID 31722399]; ESR2 (BioGRID) [PMID 29509190]; EVL (BioGRID) [PMID 10945997, 33961781]; EZH2 (BioGRID) [PMID 36517590]; FHOD1 (BIND/BioGRID/HPRD) [PMID 12677009]; FLT3LG (IntAct/HPRD) [PMID 16169070].
PFN2 interacts with FMNL1 (BioGRID) [PMID 10958683]; G3BP1 (BioGRID) [PMID 26777405]; GABARAPL1 (IntAct) [PMID 20562859]; GABARAPL2 (IntAct) [PMID 20562859]; GEMIN2 (BioGRID) [PMID 24981860]; GEMIN4 (BioGRID) [PMID 24981860]; GEMIN6 (BioGRID) [PMID 24981860]; GEMIN7 (BioGRID) [PMID 24981860]; GEMIN8 (BioGRID) [PMID 24981860]; GFRA1 (BioGRID) [PMID 35831314]; GOLGB1 (IntAct/BioGRID/HPRD) [PMID 16169070]; GRN (IntAct) [PMID 26370502]; GSN (IntAct/BioGRID) [PMID 27173435]; GTF2I (BioGRID) [PMID 35831314]; HLA-B (IntAct) [PMID 17353931]; HMGCS1 (BioGRID) [PMID 22939629]; HNRNPC (BioGRID) [PMID 35831314]; HNRNPH1 (BioGRID) [PMID 26760575]; HSPA8 (BioGRID/HPRD) [PMID 9463375, 32687490, 35831314]; HTT (BIND/IntAct/BioGRID/HPRD) [PMID 15383276, 32814053]; IK (IntAct/BioGRID/HPRD) [PMID 16169070]; IMPDH2 (BioGRID) [PMID 35831314]; INF2 (IntAct/BioGRID) [PMID 28514442, 33961781]; IVNS1ABP (IntAct/BioGRID) [PMID 16169070]; KDM6B (IntAct/BioGRID) [PMID 24981860].
PFN2 interacts with KIF5B (BioGRID) [PMID 35831314]; LRRC15 (BioGRID) [PMID 33961781]; MAD2L2 (IntAct/BioGRID) [PMID 29656893]; MAPT (IntAct) [PMID 35063084]; MCM2 (BioGRID) [PMID 25963833]; MSANTD3 (IntAct/BioGRID) [PMID 24412244]; MUC7 (IntAct) [PMID 16203048]; MYO6 (BioGRID) [PMID 24981860]; MYPOP (HPRD) [PMID 15615774]; NAA80 (IntAct/BioGRID) [PMID 28514442, 33961781]; NAALADL1 (HPRD) [PMID 16169070]; NAE1 (BioGRID) [PMID 35831314]; NCKAP1 (BioGRID/HPRD) [PMID 9463375, 35831314]; NDUFB8 (IntAct/BioGRID/HPRD) [PMID 16169070]; NGB (BioGRID) [PMID 31405213]; NPM1 (BioGRID) [PMID 35831314]; OTUB1 (IntAct/BioGRID) [PMID 26752685, 35831314]; PALLD (IntAct/BioGRID) [PMID 28514442, 33961781]; PDLIM5 (BioGRID) [PMID 35831314]; PEPD (BioGRID) [PMID 35831314]; PIH1D1 (BioGRID) [PMID 28515276]; PINK1 (BioGRID) [PMID 31300519]; PLAUR (IntAct/BioGRID/HPRD) [PMID 16169070]; PLEKHA4 (BioGRID) [PMID 31091453]; PPIH (BioGRID) [PMID 35831314].
PFN2 interacts with PRKAB1 (IntAct) [PMID 17353931]; PRKAR1A (BioGRID) [PMID 35831314]; PRKN (BioGRID) [PMID 35256949]; PRSS21 (HPRD) [PMID 10945997]; PSMA4 (BioGRID) [PMID 35831314]; PSMB1 (BioGRID) [PMID 35831314]; PSMD13 (BioGRID) [PMID 35831314]; PSME1 (BioGRID) [PMID 35831314]; PTPN1 (BioGRID) [PMID 27432908]; PTPRS (IntAct/BioGRID/HPRD) [PMID 16169070]; RAC2 (BioGRID) [PMID 31871319]; RAD50 (BioGRID) [PMID 35831314]; RAP1GAP (IntAct/BioGRID/HPRD) [PMID 16169070]; RARA (BioGRID) [PMID 35831314]; RECQL4 (BioGRID) [PMID 29229926]; RHOB (BioGRID) [PMID 31871319]; RIN3 (IntAct/BioGRID) [PMID 32552912]; RNF146 (IntAct/BioGRID/HPRD) [PMID 16169070]; RNF40 (BioGRID) [PMID 35831314]; ROCK1 (BioGRID/HPRD) [PMID 14517206]; ROCK2 (BioGRID/HPRD) [PMID 9463375, 35831314]; RPN2 (BioGRID) [PMID 36168628]; RPS10 (IntAct/BioGRID/HPRD) [PMID 16169070]; SELENBP1 (BioGRID) [PMID 33961781]; SEPTIN5 (IntAct/BioGRID/HPRD) [PMID 16169070].
PFN2 interacts with SESTD1 (IntAct/BioGRID) [PMID 27173435]; SGTA (IntAct/BioGRID/HPRD) [PMID 16169070]; SIN3A (BioGRID) [PMID 12391155]; SLK (BioGRID) [PMID 35831314]; SMN1 (IntAct/BioGRID) [PMID 15975577, 24981860]; SMN2 (IntAct/BioGRID) [PMID 15975577, 24981860]; SNRNP70 (BioGRID) [PMID 24981860]; SNRPD2 (BioGRID) [PMID 24981860]; SNRPE (BioGRID) [PMID 24981860]; SNRPF (BioGRID) [PMID 24981860]; SNTA1 (BioGRID) [PMID 15123239]; STRAP (BioGRID) [PMID 24981860]; SYN1 (HPRD) [PMID 9463375]; SYN2 (HPRD) [PMID 9463375]; TERF1 (IntAct/BioGRID/HPRD) [PMID 16169070]; TRAF6 (IntAct) [PMID 17353931]; TRIM25 (IntAct/BioGRID) [PMID 28169297, 29117863]; TRIM28 (BioGRID) [PMID 35831314]; TRIM31 (BioGRID) [PMID 34650049]; TRIM37 (BioGRID) [PMID 33194618]; TRIM67 (BioGRID) [PMID 36215168]; TSNAX (BioGRID) [PMID 35831314]; UBA3 (BioGRID) [PMID 35831314]; UBQLN2 (BioGRID) [PMID 33277362]; VASP (IntAct/BioGRID/HPRD) [PMID 7737110, 10882740, 28514442, 33961781].
PFN2 interacts with VHL (IntAct) [PMID 17353931]; WASF1 (IntAct) [PMID 9843499]; WDR33 (IntAct/BioGRID/HPRD) [PMID 16169070]; ZDHHC5 (IntAct) [PMID 31402609]; ZRANB1 (BioGRID) [PMID 35944360].
PFN2 is in a complex with ACTB (CORUM) [PMID 9463375]; CYFIP1 (CORUM) [PMID 9463375]; DNM1 (CORUM) [PMID 9463375]; HSPA8 (CORUM) [PMID 9463375]; NCKAP1 (CORUM) [PMID 9463375]; ROCK2 (CORUM) [PMID 9463375]; SYN1 (CORUM) [PMID 9463375]; SYN2 (CORUM) [PMID 9463375].